CMG complex
Aspergillus nidulans FGSC A4, Gene Ontology annotations

A protein complex that contains the GINS complex, Cdc45p, and the heterohexameric MCM complex, and that is involved in unwinding DNA during replication.

Identifier: GO:0071162
Synonyms: unwindosome
Parent terms: is a DNA replication preinitiation complex; part of nuclear chromosome
Aspect: cellular component
Evidence codes: IBA biological aspect of ancestor; IEA electronic annotation

Genes annotated directly (1):
- psf1: part of, IBA; IEA

Genes annotated directly: part of, IEA (5):
ANIA_00228, ANIA_02491, ANIA_05992, ANIA_06070, ANIA_10497
